Organism: Mus musculus
Source: TFLink, small-scale evidence

Targets (12):
- Nos2 (nitric oxide synthase 2, inducible): inferred by curator [TRRUST]; PMID 29087512, 23357477
- Vcam1 (vascular cell adhesion molecule 1): inferred by curator [TRRUST]; PMID 29087512, 25926428
- Nfkb1 (nuclear factor of kappa light polypeptide gene enhancer in B cells 1, p105): inferred by curator [TRRUST]; PMID 11135624, 29087512
- Mmp9 (matrix metallopeptidase 9): inferred by curator [TRRUST]; PMID 29087512, 18468597
- E2f1 (E2F transcription factor 1): inferred by curator [TRRUST]; PMID 10490838, 29087512, 9649317
- Apod (apolipoprotein D): inferred by curator [TRRUST]; PMID 20493910, 29087512
- Nkx2-1 (NK2 homeobox 1): inferred by curator [TRRUST]; PMID 16461352, 29087512
- Rela (Rela proto-oncogene, NFKB subunit): inferred by curator [TRRUST]; PMID 29087512, 25926428
- Fn1 (fibronectin 1): inferred by curator [TRRUST]; PMID 29087512, 22223884
- Nanos2 (nanos C2HC-type zinc finger 2): inferred by curator [TRRUST]; PMID 29087512, 23357477
- Sh3bp2 (SH3-domain binding protein 2): inferred by curator [TRRUST]; PMID 29087512, 22820184
- Il10 (interleukin 10): inferred by curator [TRRUST]; PMID 29087512, 20181890

Transcription factor: Parp1 (poly (ADP-ribose) polymerase family, member 1)
